GO term: endolysosome membrane
Species: Xenopus tropicalis
Database: Gene Ontology annotations
Description: The lipid bilayer surrounding an endolysosome. An endolysosome is a transient hybrid organelle formed by fusion of a late endosome with a lysosome.
Identifier: GO:0036020
Synonyms: endolysosomal membrane
Parent terms: is a lysosomal membrane; is a endosome membrane; part of endolysosome
Aspect: cellular component
Evidence codes: ISS sequence or structural similarity

Genes annotated directly (1):
- abcb6 (ATP binding cassette subfamily B member 6 (LAN blood group)): located in, ISS
